Organism: Homo sapiens
Source: Harmonizome dataset CCLE Cell Line Gene Expression Profiles
Set type: cell line
Association: gene-cell line associations by differential expression of gene across cell lines
Measurement: gene expression by microarray

High expression (576):
TRPC2 CDH16 DNAH11 LOC100422737 GGTLC1 MIR3936HG SLC22A2 MRNIP BICC1 KIAA0319L SLC15A4 TBC1D9B LMAN2 GAL3ST1 HIP1R ACCS ZNF114 DHCR24 DOC2A ALPK2 ACSM5 ARSL TIMD4 NPFF PHLDB1
B3GNT4 PARD3 SRRM2 PKHD1 ANKS3 MICAL3 HCFC1R1 GLS TMEM109 PCDHGA10 TNFAIP6 SEMA5B FCHSD1 FBXL21P POLL PPFIA4 LOC100506813 MACF1 FAM193B C22orf46P CFAP96 PCSK4 ZNF395 LIPC PREX2
SLC17A3 SLC23A3 LMNTD2 HOGA1 SLC23A1 PARP10 SLITRK5 BPHL SGSM2 SLC61A1 D2HGDH GNPTG TRIM56 TRBV7-8 B9D2 ALPK3 LEPROT IFNA6 HSPA12A DDX41 RNLS SLCO4C1 TBX19 CIMAP1B LOC100507487
DGCR5 SLC3A1 CGNL1 TMEM63B PLEKHG4 FAM13A-AS1 TCN2 BHMT2 PICK1 CLBA1 CEACAM19 SLC22A24 SLC35E2A FSTL3 KCP KIF12 TMCC1 LRRC41 KIFC3 BIVM KLF8 NLRX1 PRSS53 WWC2-AS2 NNMT
RBFA HSPB2 TUBGCP6 APOL2 MORC2 ADAMTS9-AS1 ADAM7 LOC692247 FHIP1B ASPDH PILRB LOC100506498 APOA5 PDZK1IP1 ZNF69 DYNC2I1 PCED1A NACC1 DCAF12L1 VKORC1 NHS ZSWIM8 ADAM1A TAF1C HSD3B7
PTER ENPP3 FBXL9P LRRC8E PLEKHA5 SIN3B USP47 ZNF414 ZP1 PSG4 OBSCN C2CD4C ROBO3 INTS3 SIRPA WDR27 PPIEL ORAI3 IGFN1 FCAMR P3H2 ZNF587 PPP1R9A CUL9 ZNF783
SPINK13 ITGB3 SYNGAP1 B4GALT2 CABP2 TSNAXIP1 POGLUT2 NPC1 RAB42 COL7A1 PISD WNT2B CAPN12 ARGLU1 MTG1 SPNS1 HSF4 TMEM102 SHROOM4 SFI1 BTN3A1 CYB5R5 S100PBP OR7D2 RAPGEF3
RETREG2 GALNT11 CAMKK1 FLJ13224 TULP3 MVK SLC17A2 GIGYF1 CFAP410 STK11 FAHD1 TEX44 FBXL15 RBCK1 LINC02878 C5orf15 WDR90 SPAG4 NEU1 PAGE5 KCNE2 TM4SF18 SHISA9 CSNK1G2 DYNC1LI2
AIG1 LOC401317 YWHAH EPO ZNF83 COXFA4L2 PAX2 MIR210HG CTSD AK4 HMGXB3 SLC25A41 SLC6A11 NDRG1 PHKA2 TMEM161A PWWP2A TMEM184A TMEM132A HSPA5 PLEKHN1 RELN NHSL3 PIEZO1 LRRC75B
MLYCD ENPEP SLC6A13 CARS2 KCNIP1 SYTL2 SAXO4 ZDHHC8 GDF2 IMPA2 APBA3 CA9 NINL CIITA PAPLN PCDHGA9 LINC00323 AGER PLCB4 MNMIP1 SH3BP2 SPACA6 GLDC LECT2 SULT1C4
ANKRD11 PPP1R1A GNPTAB MAPK8IP3 DZIP1L RTL3 ADAMTS10 PIAS4 CCDC134 DPCD ZBED10P AP5Z1 MAMDC4 ENDOV PRR22 CCDC24 KLF6 PTPRD POU3F3 NFKBIZ APPBP2 FBXO17 TSC1 FLJ45513 KLHL17
HTR1F ECHDC2 RHPN1 KCNK3 BICD1 NR1H4 HSP90B1 CCIN SHANK2-AS3 NXNL1 HTRA4 NKPD1 CLDN2 DRC4 PRR34 ARL4C LRRC27 KIAA0753 UNC5CL SPATA3 FARP1 BABAM1 KCNC2 MRPL37 ZNRF4
SH2B1 CCNYL2 MYOM3 ACE2 TLCD4 LRRK2 RALBP1 TRIM38 EIF4ENIF1 SDR9C7 FGF6 E4F1 MTNR1B TBC1D29P SEMA6A ERGIC1 PLEKHJ1 BANP RHBDD3 KLHDC7A LOC100507311 NOXA1 TSPAN17 PCDH20 APOA4
RETREG1 TRPC7 LOC100506557 RHOBTB1 KCNJ16 TMEM205 TRAK2 GPC4 NOS2 EDN2 WWC1 GLIS1 FOLR1 WSB1 FNDC8 CCDC70 C19orf44 ZNF80 CREB5 EFNA5 LOC100288152 NAGPA SHMT1 ZNF385D ABLIM3
RHOT2 LOC100506571 ACMSD PMM1 ARVCF PURA TRAPPC5 CHST3 TRIM55 LOC100506271 PLA2G15 PLXNB2 DMAP1 FAM149A ADAMTSL3 COX6A2 DRAM1 GALNT14 CHRNA4 POMT2 FGFR1 COQ8B ARFGAP1 AQP6 PRCP
CTBP2 KRABD3 PRX PELO CYP11B2 SLC22A5 ANKRD33B MMD2 ZMPSTE24 MZF1 LOC338963 LOC100294362 ZMYND12 GABBR1 PGLYRP1 PIGQ MATN4 UBFD1 ZNF32-AS3 NSUN6 GTPBP6 KCNIP3 MIF PGRMC2 ALX4
STK36 ZNF358 LRRC45 FANK1 XKR6 LINC02901 TRIM46 TRBV25-1 KRT35 ADGRB1 USP35 CIRBP HYAL1 PDZD2 JAK1 SPP1 CNOT11 LINC00851 BTN3A3 MTCL1 CLCN1 PRLH C11orf86 SYT13 KCTD17
ACBD4 KCTD4 MIDN SMO FOXP3 WDR97 PRR29 RGS14 SPAG17 LAMA3 FLACC1 TRIM61 CXXC5 MAP3K12 SLC6A3 ADORA1 SERPINF2 FHIP2B SSBP4 CZIB MED15 COL4A1 LOC441204 GFAP SPG7
DNAAF8 BAAT SEMA6C SIL1 MAN2C1 INSRR CDX4 BEND7 RRN3P3 SHROOM1 SPX TMEM212 SYNPO SLFNL1 PFDN1 DPY19L2 LMF2 LRRN4 CDH22 LOC100130987 LYZL4 WDR19 MRPL28 CAMK2A NTAN1
SLC6A18 SPEF1 ITSN1 TNIP1 CATSPERT VCAM1 SLC5A10 LOC339807 DGLUCY PLIN2 FOXB1 DCDC2 GUCA1C C1RL PHC2 DISP1 SLC75A1 SLC17A1 VPS29 WDR81 ZMYM4 NYX SLC12A9 CD2AP PITPNM1
PKD2L1 RHBDF2 GLYATL1 TLR3 SLC26A6 NADSYN1 AGPAT4-IT1 METTL26 BNIP3 SMG5 PHYKPL UQCC4 APOL1 MRGPRG-AS1 LPCAT1 ZCCHC2 HSPA12B CRYBB2P1 TLL2 CPNE7 HYMAI IQCN ABO RIN1 ABCB6
TMUB2 ZYG11B SLC39A10 TP53BP2 AGPAT4 TSSK6 TEX29 MMP11 ZC3H7B ANKZF1 ELOVL1 DUOXA2 YIPF1 PSG3 TMEM35B MIP C22orf23 ARL6IP4 TMEM80 LOC100129617 PDCD1 CP EFHB TPO GFRA1
TMEM120B BRICD5 CRISPLD2 DES QPRT TRADD ZNF219 TMEM53 XPC CXCR1 CSF3 CLEC4E ADPRS DNMT3B MPST DPP4 HDAC10 SNTG1 C19orf18 MT1F SHANK2 AK2 LOC100133461 PNPLA6 KL
NEURL3

Low expression (648):
TAS2R38, POLR1A, EIF1B, CPSF2, CAPN7, LZIC, UBQLN1, RPA2, LINC01549, TOMM5, SLC7A13, IGFL2, ZNF619, MRPL20, P2RY12, TTC39B, RAD18, TP63, SOST, SENP5, GPR156, CYP27C1, METTL18, FPR3, ZBTB26,
PHYHIPL, OR51E1, FEM1B, CCR8, SACM1L, PSMD12, MAX, ACAP2, OR5E1P, SYT6, CEMIP, RBM18, PEX14, ARPC5L, CNBP, PAPOLA, DYNC1LI1, ALKBH1, ZCCHC17, YIPF4, LOC148413, CDC42, FAM43A, NYNRIN, KPNA4,
GTF2A2, MLX, BBS5, SNX27, UBE2K, FGA, IGLL3P, ATP13A4, SPRR1B, LRRC70, BBLN, POLE3, FNDC9, CNOT9, PPP2R5C, MEP1B, ZBTB6, NMBR, FMN1, SRSF5, CPA3, ATG3, ST6GALNAC1, FAM76A, EXOSC10,
OLR1, GTF3C4, HEATR5A, OR1J2, DMAC2L, EAF1, ARIH1, RPL13AP17, OR6W1P, INIP, SLC17A4, SLC22A3, FCF1, KRT6C, ZNF385A, ANAPC10, SRSF10, EXOC5, RTRAF, SPRING1, LINC00518, OXNAD1, PDE12, G3BP2, RAB5A,
HIGD1A, LHFPL5, HORMAD2, MAPRE1, PLCD1, AAAS, NCBP2, SLC25A5-AS1, C5orf22, UBAP2L, MED27, OXGR1, SLC25A51, ENTPD5, DPH6, C9orf40, ZNF541, SPAST, PNPT1, PTCHD1, DCAF12, HINT3, METTL6, POLR3B, TAAR2,
IDH3A, WDR82, TOR2A, PER2, IER5, EDNRA, TOP2B, C1D, SNAPC5, KRTAP1-5, VHL, MRPL52, OR5I1, AAGAB, AUNIP, CCDC12, LINC00520, PPP2R3C, DYNLT2, FHL5, MYOT, STX5, TAMM41, MROH1, SYPL2,
MAML3, SMC5, KRTAP3-1, KRTAP7-1, USP39, PNO1, PPP1R2, ADSS2, DSG1, AZI2, TINF2, TRNT1, CKAP2L, ERMN, SURF2, RBL1, KDM5C, LOC729506, PRMT5, GFM1, TAS2R39, PAPOLG, MYNN, PIAS1, PRB3,
EXOG, PLK1, CYSLTR2, SLAMF6, ADGRA2, APOF, ARID1A, CDV3, DHX8, SNAP91, AMBN, PRMT9, ARHGEF38, PLCD4, LINC00307, KLC1, OOSP2, CHRM2, PANK4, KRT38, TRIP4, SLC71A2, THUMPD3, DDX5, FYTTD1,
DNAJC9-AS1, TAF9B, CHD8, CDH17, RRN3, MRPL42, C9orf152, PPP6C, AZIN1, DUOX2, OR2M4, PSMA6, TEX2, LOC100505851, CD247, MRPL50, STRN3, EIF4A3, SRFBP1, PAFAH2, MPEG1, AHSA1, TUBB1, NCBP1, YWHAE,
SS18L2, GKN1, PCGF1, PIP5K1B, CBX4, TAS2R40, LRRC57, SENP2, RAD51B, R3HDM2, TOR3A, MS4A6A, EIF5, OSTCP1, SPINK5, TRIM28, MPC1, GAL3ST4, UBIAD1, CFAP418, OR5K1, SF3B4, SLC39A2, EIF2S1, RC3H2,
USP38, CDK8, ELMO2, IKZF5, MAPK1IP1L, MAGEE2, ARRB2, C15orf40, LOC100506489, FUBP3, OPRM1, LY86, PDIK1L, YTHDF2, LINC02909, ERCC4, LIN52, BRMS1L, ARG2, AKAIN1, KRABD5, LOC100506016, GK5, GABRP, MAD1L1,
C9orf85, NFX1, SYTL5, PSME4, NEDD1, MRPS18C, PREB, DPPA4, DLX2, SLC5A1, CCT4, TCN1, SUPT16H, TUBGCP4, RIMBP2, CLASP2, AP1AR, PCSK1, ZFPM2, ASB16, RMND5A, COPS3, BUB1, IDO2, SCYL2,
ZNF207, PRMT3, C12orf42, FARSB, NACA2, FRAS1, VANGL2, CNOT3, MTMR7, RPP14, CNTRL, RNGTT, HP1BP3, SELENOK, TRMT2B, ACP1, MAGOH, ORC2, CNTN3, YLPM1, GABPA, RASA2, OAS2, NAA35, BMP6,
SLC13A3, LOC646268, ACTR8, SPRR2A, COPG2, PTPN9, BTN1A1, VRK1, RAB10, KRAS, C17orf75, ERH, OR51I1, ARMC8, CENPL, C9orf78, TMEM170A, ETFA, ATP12A, FBXW11, NXT2, MBIP, RABGAP1L, TUBD1, LOC284379,
MKRN2, TRAPPC6B, PMCHL1, WDR89, IQGAP2, ARHGEF26, KCNJ6, POU4F1, OGN, PCDHAC2, POLA2, KISS1R, C9orf57, MTHFD2, PHF12, ACD, ALB, TPTE, IDO1, DCN, LHFPL1, BRAF, SENP1, GMFB, G2E3,
TOP2A, CLDN16, CBLL1, TSNARE1, LOC100507250, NKAP, RAE1, RAB39A, NECAP1, LOC100507330, KNSTRN, KIAA1549L, CENPH, VAC14, OGG1, GNA14, DFFA, DBT, UBXN2A, TSEN15, PABIR1, RHNO1, CHL1-AS2, PIGX, DNAJA1,
GALNT15, UTP23, MS4A3, YEATS4, ZDHHC20, SCGB3A2, EMC10, CAPRIN1, FBXO39, GRIK4, LMNB1, HNRNPD, DNAAF2, UBE2V2, CYP2C19, RBM42, RPRM, HMCES, PSMD6, SDHB, ASXL2, SMC2, CYYR1, CNTN4, CLPX,
C11orf40, UBXN7, SIVA1, ODF2, DHRS11, MC4R, AP5M1, HACL1, CCDC163, CKAP2, TRAPPC11, FLJ32790, MS4A12, CCDC6, CENPS, CD200, TET1, CIZ1, LOC100652931, TRAF1, ADAMDEC1, MGAT2, CDC25A, CDCA4, TREM1,
NUBPL, PLEKHB1, GART, MAPKAP1, MYOC, GLMP, IL1A, LOC100130872, NAA16, TRIM78P, YTHDF3, TMOD1, CHMP5, WDR25, C1orf56, BROX, PET117, AFAP1-AS1, LRRC52, KPNA6, CHAC2, C9orf72, ALG10, PEX7, ZSCAN32,
OR51I2, IFNL2, SLC25A33, RCAN2, USP5, MAN1A2, KPNA1, AGTR1, ATAD3A, PRELID3B, PLCB1, FBXO11, CEP78, PLA2G3, GSTZ1, ZNF496, TMOD3, QTMAN, MAT2A, HIRA, DEFB132, EPC2, RNF39, PPP1R8, UBR7,
OTOGL, IL24, CYP26A1, ITIH2, KIF23, PRKAB1, LINC02915, UVRAG-DT, LOC729173, NMD3, PPIL1, MRPL30, GABRA4, ERLIN1, ABCB11, KIAA0586, CCDC124, G6PC1, VPS45, NOP14-AS1, CTDSPL2, ZWILCH, SF3B3, SETMAR, PSME3,
TSACC, MXD1, SF3B6, GPATCH2L, EGFLAM-AS2, HAT1, NR0B1, PBRM1, GLDN, ISCA1, LOC286149, CLIC2, FOXN2, RAD21, FMO3, PDE4DIP, RFC3, IGSF5, HNRNPUL1, NANS, RALYL, ACTL6A, KLRF1, LARP4, RPL14,
CCDC158, NAA50, DENND1C, PARK7, ST6GALNAC2, COP1, PMCH, CYP19A1, ATP5MJ, DUSP11, RBMY2FP, ERP27, VPS4A, SERP2, GSKIP, TAX1BP1, MRPS25, AGXT2, ZDHHC11, MOB1A, KDM4D, LRRC58, MRPL19, FGF5, BNIP2,
TLR8-AS1, ABCD3, CEP76, DNAL1, STMN1, TCEANC2, TAF1L, ZIC3, PPP4R3B, CBX3, PRORP, NDUFA8, REEP1, HNRNPR, ST7-AS2, EPYC, CNOT10, DDOST, ATP6V1G1, SYNE3, ZC3H11D, ORC5, APOBEC4, NEDD8, TBC1D5,
LCT, SKP2, SF3A2, TMEM185A, VSIG10L, NR1D2, FIP1L1, RBFOX1, ABHD17B, L2HGDH, ZFYVE21, TMEM38B, PVRIG, CELF5, DCAF15, CACNG6, THRSP, NDUFB1, MAMSTR, ADGRE1, RRM2, LEP, EML2, SLMAP, ADAM5,
PTCD2, CFL1, KCTD5, GPATCH11, COX6B2, ZNF146, IBA57, PYGO2, STEEP1, SPRYD7, SPHKAP, TMEM39B, GSTM5, CD48, SNW1, DPH7, CHRNA9, SNRNP27, AP2A1, HTR1E, ZNF417, TRAV12-2, FGFBP1

Set: RCC4
Renal cell carcinoma cell line stably transfected with an empty expression vector, pcDNA3, conferring neomycin resistance. (BRENDA Tissue and Enzyme Source Ontology, BTO_0005691)
